Organism: Homo sapiens
Source: Harmonizome dataset HMDB Metabolites of Enzymes
Set type: metabolite
Association: protein-metabolite associations by manual literature curation
Measurement: association by literature curation

Genes (34):
- APOA1 (apolipoprotein A1)
- APOA4 (apolipoprotein A4)
- APOA5 (apolipoprotein A5)
- APOB (apolipoprotein B)
- APOC3 (apolipoprotein C3)
- APOE (apolipoprotein E)
- CD36 (CD36 molecule (CD36 blood group))
- CEL (carboxyl ester lipase)
- CES1 (carboxylesterase 1)
- CETP (cholesteryl ester transfer protein)
- CPT1A (carnitine palmitoyltransferase 1A)
- CPT1B (carnitine palmitoyltransferase 1B)
- CPT2 (carnitine palmitoyltransferase 2)
- DGAT1 (diacylglycerol O-acyltransferase 1)
- DGAT2 (diacylglycerol O-acyltransferase 2)
- LIPA (lipase A, lysosomal acid type)
- LIPC (lipase C, hepatic type)
- LIPE (lipase E, hormone sensitive type)
- LIPF (lipase F, gastric type)
- LIPG (lipase G, endothelial type)
- LPL (lipoprotein lipase)
- MGLL (monoglyceride lipase)
- MOGAT1 (monoacylglycerol O-acyltransferase 1)
- MOGAT2 (monoacylglycerol O-acyltransferase 2)
- MOGAT3 (monoacylglycerol O-acyltransferase 3)
- MTTP (microsomal triglyceride transfer protein)
- P4HB (prolyl 4-hydroxylase subunit beta)
- PLB1 (phospholipase B1)
- PNLIP (pancreatic lipase)
- PNLIPRP1 (pancreatic lipase related protein 1)
- PNLIPRP2 (pancreatic lipase related protein 2 (gene/pseudogene))
- PNPLA3 (patatin like domain 3, 1-acylglycerol-3-phosphate O-acyltransferase)
- PNPLA4 (patatin like domain 4, phospholipase and triacylglycerol lipase)
- SLC27A1 (solute carrier family 27 member 1)

Gene list: TG(20:3n6/22:5(4Z,7Z,10Z,13Z,16Z)/20:4(5Z,8Z,11Z,14Z))
Link: http://www.hmdb.ca/metabolites/HMDB53918
